# chr5 138165321 138165818

Organism: Mus musculus
Source: miEAA, miRBase Cluster precursor

microRNAs (3):
mmu-mir-106b, mmu-mir-25, mmu-mir-93
